Compounds and their targets, Probes & Drugs
Organism: Homo sapiens
Each line gives the genes, then the name.

EPHX2 (biochemical pActivity 8.24) -> PD217306
EPHX2 (biochemical pActivity 8.25) -> PD179418
EPHX2 (biochemical pActivity 8.29) -> PD187132
EPHX2 (biochemical pActivity 8.3) -> PD189933
EPHX2 (biochemical pActivity 8.3) -> PD189942
EPHX2 (biochemical pActivity 8.3); EPHX1 (biochemical pActivity 4.58); SCN5A (biochemical pActivity 6.0) -> PD189789
EPHX2 (biochemical pActivity 8.33) -> PD179421
EPHX2 (biochemical pActivity 8.39) -> PD179429
EPHX2 (biochemical pActivity 8.3; cellular pActivity 6.72) -> PD189801
EPHX2 (biochemical pActivity 8.4) -> PD189781
EPHX2 (biochemical pActivity 8.4) -> PD189783
EPHX2 (biochemical pActivity 8.4); EPHX1 (biochemical pActivity 4.82); CACNA1C (biochemical pActivity 4.55) -> PD189777
EPHX2 (biochemical pActivity 8.41) -> PD179550
EPHX2 (biochemical pActivity 8.43) -> PD179432
EPHX2 (biochemical pActivity 8.43; cellular pActivity 7.44) -> TPPU
EPHX2 (biochemical pActivity 8.49) -> PD179615
EPHX2 (biochemical pActivity 8.52) -> PD189463
EPHX2 (biochemical pActivity 8.52) -> PD189761
EPHX2 (biochemical pActivity 8.52) -> PD189938
EPHX2 (biochemical pActivity 8.54) -> TUPS
EPHX2 (biochemical pActivity 8.55); EPHX1 (biochemical pActivity 8.5) -> PD178778
EPHX2 (biochemical pActivity 8.7) -> PD241749
EPHX2 (biochemical pActivity 8.7); CYP2C9 (biochemical pActivity 5.12) -> PD189786
EPHX2 (biochemical pActivity 8.8); EPHX1 (biochemical pActivity 7.0) -> N-adamantyl-N'-cyclohexylurea
EPHX2 (biochemical pActivity 8.82) -> trans-AUCB
EPHX2 (biochemical pActivity 8.89) -> PD189935
EPHX2 (biochemical pActivity 8.89; cellular pActivity 8.91) -> trans-AUCB
EPHX2 (biochemical pActivity 8.92) -> PD179427
EPHX2 (biochemical pActivity 8.92); EPHX1 (biochemical pActivity 7.0) -> PD229611
EPHX2 (biochemical pActivity 9.0) -> PD189745
EPHX2 (biochemical pActivity 9.0) -> PD189769
EPHX2 (biochemical pActivity 9.0) -> PD189930
EPHX2 (biochemical pActivity 9.0) -> PD243260
EPHX2 (biochemical pActivity 9.0); CYP2D6 (biochemical pActivity 5.0) -> PD189934
EPHX2 (biochemical pActivity 9.0); CYP2D6 (biochemical pActivity 5.0); EPHX1 (biochemical pActivity 4.33) -> PD189949
EPHX2 (biochemical pActivity 9.12); EPHX1 (biochemical pActivity 9.12) -> sEH inhibitor-3
EPHX2 (biochemical pActivity 9.3) -> PD082289
EPHX2 (biochemical pActivity 9.3) -> PD084310
EPHX2 (biochemical pActivity 9.3) -> PD084416
EPHX2 (biochemical pActivity 9.3); RAF1 (biochemical pActivity 6.0) -> PD084927
